Ubr4
Mus musculus, miEAA, miRTarBase mature

microRNAs (4):
mmu-miR-149-5p, mmu-miR-19b-3p, mmu-miR-24-3p, mmu-miR-463-3p
